# mitochondrial complex IV deficiency nuclear type 21

Organism: Mus musculus
Source: Alliance of Genome Resources disease annotations
Evidence codes: IEA electronic annotation

A COX deficiency, benign infantile mitochondrial myopathy that has material basis in homozygous mutation in the NDUFA4 gene on chromosome 7p21.3.

Associated genes (1):
- Coxfa4 (cytochrome c oxidase associated subunit FA4): implicated via orthology, IEA based on COXFA4 (Hsa)

Identifier: DOID:0070506
Synonyms: MC4DN21; NDUFA4-RELATED CONDITION
Parent terms: is a autosomal recessive disease; is a COX deficiency, benign infantile mitochondrial myopathy
